Organism: Homo sapiens
Source: miEAA, MNDR precursor

microRNAs (12):
- hsa-mir-124-3
- hsa-mir-451a
- hsa-mir-509-1
- hsa-mir-371a
- hsa-mir-663a
- hsa-mir-151a
- hsa-mir-124-2
- hsa-mir-203a
- hsa-mir-1184-1
- hsa-mir-664a
- hsa-mir-1972-1
- hsa-mir-486-1

microRNA set: Skin Neoplasms
